Organism: Sus scrofa
Source: Gene Ontology annotations
Aspect: biological process
Evidence codes: IEA electronic annotation

Genes annotated directly (3):
- MFHAS1 (multifunctional ROCO family signaling regulator 1): involved in, IEA
- TLR6 (toll like receptor 6): involved in, IEA
- TREM2 (triggering receptor expressed on myeloid cells 2): involved in, IEA

GO term: negative regulation of toll-like receptor 2 signaling pathway
Any process that stops, prevents, or reduces the frequency, rate, or extent of toll-like receptor 2 signaling pathway.
Identifier: GO:0034136
Synonyms: negative regulation of TLR2 signaling pathway; negative regulation of toll-like receptor 2 signalling pathway
Parent terms: is a negative regulation of immune system process; is a negative regulation of signal transduction; is a regulation of toll-like receptor 2 signaling pathway
Regulates: negatively regulates toll-like receptor 2 signaling pathway
